# nuclear type mitochondrial complex I deficiency 3

Organism: Xenopus laevis
Source: Alliance of Genome Resources disease annotations
Evidence codes: IEA electronic annotation

A nuclear type mitochondrial complex I deficiency that has material basis in homozygous or compound heterozygous mutation in the NDUFS7 gene on chromosome 19p13.3.

Associated genes (2):
- ndufs7.L (NADH:ubiquinone oxidoreductase core subunit S7 L homeolog): implicated via orthology, IEA based on NDUFS7 (Hsa)
- ndufs7.S (NADH:ubiquinone oxidoreductase core subunit S7 S homeolog): implicated via orthology, IEA based on NDUFS7 (Hsa)

Identifier: DOID:0112093
Synonyms: MC1DN3; NDUFS7-RELATED CONDITION
Parent terms: is a autosomal recessive disease; is a nuclear type mitochondrial complex I deficiency
